# phosphopantetheine binding

Organism: Dictyostelium discoideum
Source: Gene Ontology annotations
Aspect: molecular function
Evidence codes: IEA electronic annotation

Binding to phosphopantetheine, the vitamin pantetheine 4'-(dihydrogen phosphate).

Genes annotated directly (1):
- stlB (beta-ketoacyl synthase family protein): enables, IEA

Identifier: GO:0031177
Parent terms: is a vitamin binding; is a anion binding; is a modified amino acid binding; is a sulfur compound binding
